Organism: Gallus gallus
Source: miEAA, GO Annotations indirect mature

microRNAs (2):
gga-miR-199-5p, gga-miR-23b-5p

microRNA set: gap junction hemi-channel activity (GO:0055077)
